Gene list: COLO824
Species: Homo sapiens
Database: Harmonizome dataset DepMap CRISPR Gene Dependency
Description: Breast Neoplasm, NOS cell line (Cancer Dependency Map)
Link: https://depmap.org/portal/cell_line/ACH-001820
Set type: cell line
Association: gene-cell line associations by sensitivity of cell line to gene knockdown
Measurement: relative cell proliferation

Genes (939):
ZNF709, CREBRF, PMS1, SV2B, CLDN22, HMHB1, ZFP2, PXT1, OR10H3, ALDH8A1, ZNF528, SLC18A1, FPGT, LRRC28, PBOV1, NAB1, OR6C1, DYTN, OR52K1, MTFR2, PF4V1, GPR82, FBXO15, ANKRD18A, EEA1,
MIGA1, NFIB, TLCD4, FAM133A, TGFA, MT1M, CLCA1, KDF1, OR51B6, OSR1, PSEN2, ST6GALNAC5, ACKR4, SPATA4, PILRB, IL22RA2, NPS, OR1L4, TRIML2, PAIP2, SP4, CBS, HCLS1, RBP7, PRAMEF14,
DOK6, LRRC7, B3GALNT2, CETN3, HBP1, RAD9B, TBC1D8B, GARIN2, DCLRE1A, ST8SIA2, C8orf76, USP12, OR9I1, GARIN1B, PALS2, SLC46A3, TPD52L1, ACOX3, CCDC90B, OR8J3, TLR3, GRK6, RD3L, RNF10, OR51F2,
DHRS9, FBXO30, GLYATL3, LIPA, TNFSF11, ZNF410, ZNF774, SLC44A5, HOXD3, CDK19, TMEM35A, IL22, TSGA13, RIPK4, LAMP5, ZNF496, MAP7, TGFBR3, ZIM2, KLHDC1, DNAJB4, ONECUT3, HES4, VRK2, CTXN3,
BCL2, HIBCH, BANF2, STK26, C1orf54, OR51E1, PSD3, CTNNAL1, DSG2, DNAJB14, C4BPB, REG3G, OR6A2, NDFIP2, CLXN, CNTNAP3B, OR8B12, ABCD3, SNX25, LNX2, BBS4, KCNMB3, PLCZ1, ZNF175, OLIG3,
MS4A6E, CARHSP1, CTSO, BTBD9, EN1, KRTAP3-2, TMEM45B, ACTL8, UBR2, MARCHF4, OR4K17, PCDHA8, ZNF625, E2F7, NEK5, OR2AG1, AFP, FAM217B, SLC12A2, ABHD5, THNSL1, IQGAP1, EEF1E1, ZXDA, CCDC74A,
TAX1BP1, IDI2, ADAMTS8, IL6, SEMG2, CLEC2A, NPFFR2, FMO3, RNASE11, MICA, ACBD6, CMA1, OR52I1, ZNF554, NDUFA12, TC2N, PCDHA12, LGALS8, METTL2A, RRM2B, DTHD1, LDAH, ECI1, C1orf146, SPEM2,
ZFP90, KPNA4, OR9G4, FBXO39, PHLPP1, UNC79, OR6C3, FBXO7, SH3D19, FN3KRP, FAM124B, FES, CSTF2, TRIM77, FSD2, STOML3, SPATA17, NKX2-3, ST3GAL5, PGK2, KLRF2, ERICH3, M1AP, MFSD8, NTPCR,
EEIG2, PTGER3, TFAP2C, MBIP, STXBP6, HSBP1L1, SLC35D3, RNPEP, DENND6A, ADAMTS15, SNX6, OARD1, EPB41L5, FNDC7, CASP5, OR51B5, ZBTB1, REEP2, OR52N1, NT5C3A, TRIML1, FOXA3, AKR1C4, CP, ZNF639,
UROS, BOD1L1, OR7E24, NAT2, CHRNA6, CD1E, SLC25A30, CCL18, LCAT, ZNF224, SAXO2, USP49, MT1A, CD58, ZNF764, OR6C76, OR2K2, PRIMPOL, SPOCK3, ZNG1A, SLC35C1, UNC119B, HTR2C, FGD3, TFE3,
KBTBD2, ZNF385B, CDKL4, SLC22A7, OTUD4, TMEM43, ENPP3, SH2D3C, GLB1L3, CDC42BPA, PTGR3, GBP4, UPK1B, NUGGC, ELMOD1, ZNF416, BAIAP3, ACBD7, GRPEL2, ZNF79, APPBP2, HMGXB4, LYSET, PTGFR, CPLANE2,
PGAM4, UBE2V2, CCDC171, CD46, PITX1, INSYN2A, MC4R, EVL, OC90, VEGFA, G3BP1, CLIC1, ZNF454, HPF1, BEX1, ZNF395, FOXK2, SLC25A40, C9orf43, COLEC11, CNNM3, C2CD2, YIPF3, SMIM11, PERP,
PCDHB6, DRC8, HPGDS, CXXC4, TMEM167B, ZNF677, ZNF225, TPK1, UBAP2, CANX, MSH4, PARD6G, GUF1, OR2S2, ADAMTS9, BCL11A, DIABLO, TMEM81, PCBP3, FCMR, ACADM, GATAD2B, FRG2B, ZNF486, KNSTRN,
ARMC1, CYP4Z1, HLA-G, KIRREL3, OR2F2, DDIAS, AGO2, DEFB129, SLC25A24, SENP1, TSPAN13, OR5M10, PLN, SLCO1B1, TFF3, MAIP1, PDK3, MALL, LITAF, IMPG2, ZNF433, NEK6, ZNF493, HEBP2, PRAMEF1,
OR6N2, OR4A16, DAZL, ITPKB, KIAA0408, DRICH1, PRRT2, OLFML1, ZBTB9, RAB29, DNPH1, ARAP2, HECTD2, UGT1A1, TDRD6, PYROXD2, NOX3, HECA, IGF1, TMPRSS11B, MCHR2, OR8D4, ICOS, TMCO2, C11orf42,
LRRC73, KRTAP10-10, ZNF221, WNT8A, DEFB135, MACROH2A1, EFCAB13, SLC35G2, CNTD1, SESN1, AZIN1, WFDC10B, CABP5, ZNF573, MT1H, GNG11, EPHX4, CIMIP4, ZNF729, MYSM1, FBXW10B, NKX6-1, GPX3, SNX7, OR5T3,
KRTAP1-1, IFIH1, BRI3BP, REC8, LYSMD4, GPSM3, SOX10, CDK2AP1, XPO4, TRIM49D1, LIPK, FABP12, FBH1, OMG, TPD52, TNP1, WBP2, KRT6A, SIAE, TAAR1, ATP2A1, ABITRAM, SELENOT, SELENOM, TNFRSF10C,
C16orf90, OR8J1, IL15, SLC35F1, WNT7B, SSMEM1, KAT14, DSTN, FAM216A, DEGS1, SELENOW, CARD16, HMG20A, LRRC47, SULT1C4, OR8B3, ZZZ3, CUL7, NCALD, OR1N1, GNLY, KHDRBS3, GOLGB1, SSR3, WFDC3,
DSP, PHEX, EDDM3B, GARIN1A, IL5, ACP5, HDIP1, GYPE, NEUROD6, SLC44A4, C5orf15, FAM163A, HSBP1, SETD3, MAPK8, FGG, HLA-DQA1, ARFGEF3, CCDC68, FUT5, USP17L10, WASF3, SPMIP10, CDO1, EPPIN,
BROX, RNF133, CPA6, CDK17, ODAD2, IST1, GEN1, ZNF570, GLT8D1, ASB17, C20orf173, ZNF586, AS3MT, ZNF77, CHD7, SESTD1, E2F8, OR51D1, DCST1, AMPD1, CPB2, BMP2, MRC1, MAP1LC3B2, TSPAN33,
SPOP, CCP110, TSC1, ZDHHC21, TNFRSF17, CD3D, CCDC62, WHR1, PANK2, C1orf198, MORF4L2, PADI4, C1orf74, KCNE3, ILRUN, NR2C1, FAM89A, BCL10, MAPKAPK2, CPOX, KIFAP3, G2E3, SPATA13, IER3, MCPH1,
PCMT1, MOS, SMOC1, ZNF45, LRRTM4, ATP10D, ZNF354A, NLGN1, PACC1, FMNL2, SEMA4B, ALKAL1, CDCA4, LPGAT1, DYNLL2, TJAP1, FBXL15, TRIB1, OR5AU1, ARPC1A, CDR2, GALNTL6, OR8H3, TEDDM1, VPS33B,
KRTAP3-3, SLC25A27, MORN5, OR10J1, BMP1, SBF2, MFNG, RAP2C, KCNAB1, ODC1, CRTC3, USP33, ATOSB, PINLYP, BTN2A2, SH2D4A, VKORC1, CBY2, ZNF846, SLA, GLT1D1, OR10H5, DCP2, LAIR2, ARID4A,
INPP5A, DBN1, TDP2, SLC35D2, INVS, FCER1A, DCAF16, EYA1, SLC43A2, SEPTIN12, SPINK9, LYG1, SNAI3, DNAAF9, SEC62, DLK2, WFDC9, MTMR4, PPP1R42, OSBP2, ZNF577, DCSTAMP, PGM1, TMEM213, RP1,
MTPN, MYB, PET117, SPATA22, KRTAP21-2, PARD3B, ZNF782, PGBD2, VTCN1, APC, ADH7, TRMT13, MACROH2A2, ARF6, KIF4B, CYP2D6, ADGRF1, CFTR, MEF2A, PRICKLE4, TMEM184B, COL11A2, DYNC2I2, NPRL2, CUL9,
CAB39, ARMCX1, ZC3H15, SMURF2, PYCR3, PRRG1, NUDT3, FAM149B1, DKK4, ADGRG7, FAR2, ITGB7, NAP1L2, KCTD1, MYL12A, USP13, JPH2, TSC2, ATP9B, CDK5R1, EMP1, OR6M1, C11orf65, CYP2F1, R3HDM4,
ZSCAN5A, DUXA, VCPIP1, C21orf58, KRABD1, SPACA3, CLIP1, BRPF3, OR2A14, HNRNPD, TPTE2, IRF2BP2, CDC42SE1, C1orf162, CIB1, SRPK2, ULK3, ZNF608, CDH15, ZNF671, ZNF527, OR11L1, CTBP2, ABCG1, ALX4,
H2AC21, SLC17A8, TCEAL3, TRAPPC9, SELP, KPNA2, KIAA1210, CYSLTR2, KRCC1, MICB, ZNF93, CRISP2, CCDC25, GOLPH3, BLM, UGDH, DEFB116, PRR5L, OR51V1, DLX6, SLFN14, MEA1, ATP5MGL, LRRC8C, OR9G1,
ZBBX, C11orf16, ARL5A, SENP2, KRTAP19-7, GGTLC1, RAP1A, ZCCHC10, SLC5A1, TCEANC, OR5D18, ITPR3, PYHIN1, PRTN3, JPT2, BCL2L13, CES5A, DAPL1, LRIT2, TMEM254, FANCD2, ARID4B, RHEX, PCDHA4, CNTN2,
APOC3, NLRX1, H1-0, H2BC26, ZBTB44, CLEC2B, ZSCAN23, SERPINA4, TNIK, CCSER1, ARHGAP17, CYP39A1, EGFLAM, OR5M11, COL1A2, WDR38, GALNT12, LEAP2, SLC17A7, EIF2AK3, AP1AR, ERICH1, ARPP19, CHRM5, OR4N5,
MEP1A, SH3YL1, CNIH3, MAN1A2, DET1, SULT1C3, CLEC2D, LEMD2, KCNA1, PSMB11, TMEM116, CFAP126, SLC7A2, BSX, NR3C2, ABHD17A, HINT3, SRRD, PARP12, GIMAP5, DIPK1A, TSPAN15, PLPPR4, MAN2C1, DAP,
CDIP1, MAPRE1, LXN, MSI1, OR56A1, AGBL4, PPP3CA, C10orf105, DRC9, ANKLE1, HNRNPA0, TUBB4A, RABGAP1, LGI1, RET, ARGFX, GPBP1, ZBED8L, ZBTB12, ANXA5, TTC14, TAGLN2, SIMC1, ABCC9, ZNF195,
CHTOP, MIA2, PRMT9, VOPP1, TRAPPC10, TNFRSF9, H2AC25, GRK5, KLHL18, PFKL, ABHD14A, SLC9D1, MISP, LCMT1, COL18A1, ARPC5L, OR6C65, SNAI2, EFHD2, ANGPTL2, FBXO44, MOK, CRP, H2AZ2, FMR1,
STRBP, CMKLR2, STXBP4, CCNB2, ZNF736, NECAP2, ATP10B, ESYT1, LTB4R, POLE4, SLIT2, USP45, RAC2, GNGT2, CEP55, RLBP1, ANTXR1, STK38, GABRA6, PATE3, WNK3, MTHFD1L, H4C3, FGF9, CCDC73,
OR2T4, OR2Z1, GOLM1, MAGEB3, CCL11, TADA3, SLFN11, MOGAT1, TAF9B, DNAJC27, MOSMO, DQX1, CD9, ACSM3, HLA-DOA, H4C7, DUSP10, CXorf65, SLC17A1, CEMP1, IL20RA, OR2A5, DES, HLA-DMA, KAT2A,
CALM2, KITLG, TMOD3, YY1AP1, IGF1R, TREML1, ARRB2, CREB3L4, IFI16, TM4SF1, RILPL1, PCDHB8, ZNF429, ADAMTSL5, CNPY3, VSIG10L, KIFBP, UPK2, DDX53, TOR1AIP2, CAMK1, OR52E2, ZNF582, APOBEC2, OR4A5,
TBX15, HTRA1, ILKAP, CDC25C, ZNF157, ANKRD34C, UBAP2L, ROBO2, TCF23, OTOR, SH2D1B, GRPR, PUS1, LLGL2, SHLD1, GNPTAB, NECTIN2, TIGD6, KIF24, LCP2, ARL10, RNF44, DYNAP, IGSF6, RBM11,
SNN, KCNJ1, HES2, HSD17B14, USP51, LAPTM4A, C17orf58, CNDP1, PYCR1, TYMP, RBPJL, COMMD6, LRRFIP2, WDR20
